brachydactyly type E2
Homo sapiens, Alliance of Genome Resources disease annotations

A characterized byautosomal dominant inheritance of short stature, tooth abnormalities, and short metacarpals and metatarsals that has material basis in heterozygous mutation in the PTHLH gene on chromosome 12p.

Identifier: DOID:0110976
Synonyms: BDE2; PTHLH-RELATED CONDITION
Parent terms: is a genetic disease; is a Congenital Foot Deformities; is a Congenital Hand Deformities; is a Growth Disorders; is a Brachydactyly, Type E
Evidence codes: IAGP association of genotype and phenotype

Associated genes (1):
- PTHLH (parathyroid hormone like hormone): implicated, IAGP
